# g1 to g0 transition

Organism: Homo sapiens
Source: Harmonizome dataset GO Biological Process Annotations 2015
Set type: biological process

A cell cycle arrest process that results in arrest during G1 phase, whereupon the cell enters a specialized resting state known as G0 or quiescence. (Gene Ontology, GO_0070314)

Genes (7):
- EZH2 (enhancer of zeste 2 polycomb repressive complex 2 subunit)
- SLC39A5 (solute carrier family 39 member 5)
- ZNF503 (zinc finger protein 503)
- CYP27B1 (cytochrome P450 family 27 subfamily B member 1)
- PHGDH (phosphoglycerate dehydrogenase)
- ECRG4 (ECRG4 augurin precursor)
- CAPN3 (calpain 3)

Link: http://amigo.geneontology.org/amigo/term/GO:0070314
